ADAM8
Homo sapiens, Harmonizome dataset Pathway Commons Protein-Protein Interactions

ADAM metallopeptidase domain 8. This gene encodes a member of the ADAM (a disintegrin and metalloprotease domain) family. Members of this family are membrane-anchored proteins structurally related to snake venom disintegrins, and have been implicated in a variety of biological processes involving cell-cell and cell-matrix interactions, including fertilization, muscle development, and neurogenesis. The protein encoded by this gene may be involved in cell adhesion during neurodegeneration, and it is thought to be a target for allergic respiratory diseases, including asthma. Alternative splicing results in multiple transcript variants. [provided by RefSeq, Aug 2009] (NCBI Entrez Gene Database, 101)

Link: http://www.ncbi.nlm.nih.gov/gene/101
Set type: interacting protein
Association: protein-protein associations from low-throughput or high-throughput protein-protein interaction data
Measurement: association by data aggregation

Genes (2):
FST, FSTL3
